Disease: subcutaneous panniculitis-like T-cell lymphoma
Species: Danio rerio
Database: Alliance of Genome Resources disease annotations
Description: A primary cutaneous T-cell non-Hodgkin lymphoma characterized by infiltration of subcutaneous tissue by neoplastic alpha-beta cytotoxic T cells mimicking panniculitis. Homozygous or compound heterozygous mutation in the HAVCR2 gene may contribute to development of this disease, with some evidence of incomplete penetrance.
Identifier: DOID:0070662
Synonyms: HAVCR2-RELATED CONDITION; SPTCL
Parent terms: is a primary cutaneous T-cell non-Hodgkin lymphoma; is a panniculitis
Evidence codes: IEA electronic annotation

Associated genes (1):
- havcr2 (hepatitis A virus cellular receptor 2): implicated via orthology, IEA based on HAVCR2 (Hsa)
